detection of bacterial lipoprotein
Bos taurus, Gene Ontology annotations

The series of events in which a bacterial lipoprotein stimulus is received by a cell and converted into a molecular signal. Bacterial lipoproteins are lipoproteins characterized by the presence of conserved sequence motifs called pathogen-associated molecular patterns (PAMPs).

Identifier: GO:0042494
Parent terms: is a detection of molecule of bacterial origin; is a response to bacterial lipoprotein; part of detection of bacterium
Aspect: biological process
Evidence codes: IBA biological aspect of ancestor; IEA electronic annotation

Genes annotated directly (1):
- SSC5D (scavenger receptor cysteine rich family member with 5 domains): involved in, IBA; IEA
